Organism: Homo sapiens
Source: miEAA, miRBase Seed family mature

microRNAs (1):
hsa-miR-624-3p

microRNA set: ACAAGGU
